Organism: Homo sapiens
Source: DGIdb

Targets (5):
- ATAD5 (ATPase family AAA domain containing 5): DTC
- BAZ2B (bromodomain adjacent to zinc finger domain 2B): DTC
- KDM4A (lysine demethylase 4A): DTC
- KDM4E (lysine demethylase 4E): DTC
- NFE2L2 (NFE2 like bZIP transcription factor 2): DTC

Compound: SJ000018298
